Disease: ornithine translocase deficiency
Species: Homo sapiens
Database: Rat Genome Database disease ontology annotations
Description: An amino acid metabolic disorder that has material basis in deficiency of ornithine translocase resulting in the accumulation of ammonia in the blood.
Identifier: DOID:0050720
Synonyms: HHH; HHHS; HHH syndrome; hyperornithinemia-hyperammonemia-homocitrullinemia syndrome; hyperornithinemia-hyperammonemia-homocitrullinuria; hyperornithinemia-hyperammonemia-homocitrullinuria (HHH) syndrome
Parent terms: is a syndrome; is a Hyperammonemia; is a urea cycle disorder
Evidence codes: EXP inferred from experiment; IAGP association of genotype and phenotype

Genes annotated directly (1):
- SLC25A15 (solute carrier family 25 member 15): EXP from CTD; IAGP from ClinVar; IAGP from OMIM; 15 more
